Compound: PD082327
Species: Homo sapiens
Database: Probes & Drugs

Targets (5):
- MTOR (mechanistic target of rapamycin kinase): biochemical pActivity 7.27
- PIK3CA (phosphatidylinositol-4,5-bisphosphate 3-kinase catalytic subunit alpha): biochemical pActivity 9.64
- PIK3CB (phosphatidylinositol-4,5-bisphosphate 3-kinase catalytic subunit beta): biochemical pActivity 8.44
- PIK3CD (phosphatidylinositol-4,5-bisphosphate 3-kinase catalytic subunit delta): biochemical pActivity 8.51
- PIK3CG (phosphatidylinositol-4,5-bisphosphate 3-kinase catalytic subunit gamma): biochemical pActivity 7.99
